Organism: Homo sapiens
Source: miEAA, NPInter mature

microRNAs (42):
hsa-miR-374c-5p hsa-miR-302e hsa-miR-202-3p hsa-miR-106a-3p hsa-miR-302d-3p hsa-miR-4262 hsa-miR-551a hsa-miR-340-5p hsa-miR-382-5p hsa-miR-138-2-3p hsa-miR-1224-3p hsa-miR-520b-3p hsa-miR-520d-5p hsa-miR-329-3p hsa-miR-520c-3p hsa-miR-93-3p hsa-miR-186-3p hsa-miR-485-3p hsa-miR-551b-5p hsa-miR-372-3p hsa-miR-20b-3p hsa-miR-338-3p hsa-miR-302a-3p hsa-miR-486-3p hsa-miR-520a-5p
hsa-miR-519d-3p hsa-miR-129-5p hsa-miR-106b-3p hsa-miR-181b-3p hsa-miR-373-3p hsa-miR-6884-5p hsa-miR-302b-3p hsa-miR-214-5p hsa-miR-526b-3p hsa-miR-543 hsa-miR-18b-5p hsa-miR-520e-3p hsa-miR-384 hsa-miR-532-3p hsa-miR-140-3p hsa-miR-655-3p hsa-miR-758-3p

microRNA set: RP11-94L15.2
